Organism: Drosophila melanogaster
Source: Alliance of Genome Resources curated wild-type expression
Further genes annotated only to more specific terms: 2752

Genes expressed here (134):
- 18w (18 wheeler): (embryonic stage 15, in situ reporter) PMID:7600965; (embryonic stage 14, in situ reporter) PMID:7600965; 1 more
- 5-HT2A (5-hydroxytryptamine (serotonin) receptor 2A): (embryonic stage 16, RNA in situ) PMID:7777527; (embryonic stage 17, RNA in situ) PMID:7777527; 3 more
- alphaTub84B (alpha-Tubulin at 84B): (third instar larval stage, western) PMID:2492961
- Appl (beta amyloid protein precursor-like): (second instar larval stage, RNA in situ) PMID:2127912; (pupal stage P5(ii), RNA in situ) PMID:2127912; 41 more
- Asx (Additional sex combs): (embryonic stage, immunohistochemistry) PMID:9477319; (embryonic stage, northern) PMID:9477319
- Atpalpha (Na pump alpha subunit): (third instar larval stage, in situ reporter) PMID:11691629
- bab1 (bric a brac 1): (prepupal stage, immunohistochemistry) PMID:11973274
- bab2 (bric a brac 2): (prepupal stage, immunohistochemistry) PMID:11973274
- betaTub56D (beta-Tubulin at 56D): (embryonic stage 11, RNA in situ) PMID:1903298; (embryonic stage, RNA in situ) PMID:22306378
- bi (bifid): (embryonic stage 13, in situ reporter) PMID:9108065; (embryonic stage 14, in situ reporter) PMID:9108065; 1 more
- Btk (Bruton tyrosine kinase): (prepupal stage P2, RNA in situ) PMID:2129225; (pharate adult stage P11(ii), RNA in situ) PMID:2129225; 29 more
- cas (castor): (prepupal stage P1, immunohistochemistry) PMID:11335107; (prepupal stage P4, immunohistochemistry) PMID:11335107; 11 more
- CASK (CASK): (pupal stage, northern) PMID:8617233
- CCAP (Crustacean cardioactive peptide): (third instar larval stage, in situ reporter) PMID:15242619
- cnn (centrosomin): (embryonic stage 14, RNA in situ) PMID:8582295; (embryonic stage 14, immunohistochemistry) PMID:8582295
- ct (cut): (embryonic stage, in situ reporter) PMID:7789769
- disco (disconnected): (third instar larval stage, immunohistochemistry) PMID:1901263
- dpn (deadpan): (larval stage, transcript expression) PMID:1427077; (embryonic stage, immunohistochemistry) PMID:1427077; 4 more
- Dr (Drop): (embryonic stage 14, northern) PMID:8887329; (embryonic stage 16, northern) PMID:8887329; 3 more
- dsx (doublesex): (P-stage, immunohistochemistry) PMID:12745633
- ecd (ecdysoneless): (third instar larval stage, immunohistochemistry) PMID:15128659
- Eh (Eclosion hormone): (pupal stage, in situ reporter) PMID:10518485
- Eip93F (Ecdysone-induced protein 93F): (prepupal stage P4(ii), immunohistochemistry) PMID:22308414
- elav (embryonic lethal abnormal vision): (embryonic stage 13, immunohistochemistry) PMID:1716300; (embryonic stage 12, immunohistochemistry) PMID:1716300; 3 more
- emc (extra macrochaetae): (embryonic stage 15, RNA in situ) PMID:7956831
- en (engrailed): (embryonic stage 12, immunohistochemistry) PMID:9118810; (embryonic stage 13, immunohistochemistry) PMID:9118810; 2 more
- esg (escargot): (embryonic stage 14, RNA in situ) PMID:8375329; (third instar larval stage, RNA in situ) PMID:8375329
- Fas1 (Fasciclin 1): (embryonic stage 14, RNA in situ) PMID:1638985; (embryonic stage 14, immunohistochemistry) PMID:1638985; 12 more
- fax (failed axon connections): (embryonic stage, RNA in situ) PMID:8647396
- FMRFa (FMRFamide): (pharate adult stage P10, immunohistochemistry) PMID:1672877; (pupal stage P5, RNA in situ) PMID:1672877; 47 more
- Frq1 (Frequenin 1): (embryonic stage, immunohistochemistry) PMID:8101711
- fru (fruitless): (prepupal stage P3, RNA in situ) PMID:10861565; (pharate adult stage P11(ii), in situ reporter) PMID:15211467; 74 more
- Fur1 (Furin 1): (embryonic stage 16, RNA in situ) PMID:1545235; (embryonic stage, RNA in situ) PMID:1545235
- fz (frizzled): (pupal stage, RNA in situ) PMID:7923941
- gro (groucho): (embryonic stage, transcript expression) PMID:8516287
- H (Hairless): (embryonic stage, RNA in situ) PMID:1516831; (embryonic stage, transcript expression) PMID:1516831
- hig (hikaru genki): (late extended germ band stage, RNA in situ) PMID:8461133; (embryonic stage 11, RNA in situ) PMID:8461133; 8 more
- His2Av (Histone H2A variant): (embryonic stage 14, RNA in situ) PMID:11884612
- His2B: (embryonic stage 14, RNA in situ) PMID:15355790; (embryonic stage 14, RNA in situ) PMID:11884612
- His3: (embryonic stage 14, RNA in situ) PMID:15355790
- Hn (Henna): (larval stage, western) PMID:1371286
- how (held out wings): (prepupal stage P1, immunohistochemistry) PMID:16732586; (prepupal stage P4, immunohistochemistry) PMID:16732586; 2 more
- htl (heartless): (embryonic stage 12, RNA in situ) PMID:8330538; (embryonic stage 14, RNA in situ) PMID:8330538; 4 more
- igl (igloo): (embryonic stage 15, northern) PMID:7925024; (embryonic stage 16, northern) PMID:7925024; 1 more
- ind (intermediate neuroblasts defective): (embryonic stage 10, RNA in situ) PMID:17224261; (early extended germ band stage, RNA in situ) PMID:17224261; 3 more
- kek1 (kekkon 1): (embryonic stage 12, in situ reporter) PMID:8812109; (embryonic stage 16, in situ reporter) PMID:8812109; 6 more
- kek2 (kekkon 2): (embryonic stage, RNA in situ) PMID:8812109
- kra (krasavietz): (adult stage, in situ reporter) PMID:12593794
- l(1)sc (lethal of scute): (embryonic stage, transcript expression) PMID:16453781
- lab (labial): (embryonic stage 16, RNA in situ) PMID:3014511; (embryonic stage 15, RNA in situ) PMID:3014511
- Lar (Leukocyte-antigen-related-like): (embryonic stage 16, immunohistochemistry) PMID:15043815
- Liprin-gamma (Liprin-gamma): (embryonic stage 14, RNA in situ) PMID:21084592
- lola (longitudinals lacking): (embryonic stage, immunohistochemistry) PMID:8050351; (embryonic stage 16, transcript expression) PMID:8050351; 7 more
- Mab66B2: (larval stage, immunohistochemistry) PMID:1431850; (embryonic stage, protein expression) PMID:1431850
- mam (mastermind): (pharate adult stage, RNA in situ) PMID:8919747; (embryonic stage 17, immunohistochemistry) PMID:8725234
- mbf1 (multiprotein bridging factor 1): (larval stage, immunohistochemistry) PMID:15306851
- Mcm2 (Minichromosome maintenance 2): (embryonic stage, RNA in situ) PMID:7622035
- mfas (midline fasciclin): (adult stage, RNA in situ) PMID:15056610
- mir-100 (mir-100 stem loop): (prepupal stage P4(ii), northern) PMID:22814608; (pupal stage P6, northern) PMID:22814608; 11 more
- mir-125 (mir-125 stem loop): (prepupal stage P4(i), northern) PMID:22814608; (prepupal stage P3, northern) PMID:22814608; 11 more
- mir-let7 (let-7): (pupal stage P5(ii), northern) PMID:22814608; (prepupal stage P3, northern) PMID:22814608; 11 more
- msi (musashi): (embryonic stage, in situ reporter) PMID:8043282
- MsrA (Methionine sulfoxide reductase A): (third instar larval stage, transcript expression) PMID:1295740
- mtSSB (mitochondrial single stranded DNA-binding protein): (larval stage, immunohistochemistry) PMID:1460464
- nAChRbeta1 (nicotinic Acetylcholine Receptor beta1): (embryonic stage, RNA in situ) PMID:2624744; (pharate adult stage P10, transcript expression) PMID:2624744; 127 more
- NetB (Netrin-B): (embryonic stage 14, immunohistochemistry) PMID:8780646; (embryonic stage 15, immunohistochemistry) PMID:8780646; 2 more
- Nrg (Neuroglian): (embryonic stage 16, immunohistochemistry) PMID:2805067; (embryonic stage 15, immunohistochemistry) PMID:2805067; 9 more
- nrv1 (nervana 1): (embryonic stage, western) PMID:7540667
- nrv2 (nervana 2): (pharate adult stage P15, in situ reporter) PMID:11691629; (pupal stage P5, in situ reporter) PMID:11691629; 30 more
- Nrx-IV (Neurexin IV): (embryonic stage 12, northern) PMID:8978610; (embryonic stage 11, northern) PMID:8978610; 6 more
- nub (nubbin): (embryonic stage, transcript expression) PMID:1881906
- nvy (nervy): (embryonic stage 16, RNA in situ) PMID:7498738; (dorsal closure stage, RNA in situ) PMID:7498738; 9 more
- O-fut1 (O-fucosyltransferase 1): (larval stage, transcript expression) PMID:12526814
- orb2 (orb2): (embryonic stage 10, RNA in situ) PMID:21900268; (embryonic stage 9, RNA in situ) PMID:21900268; 3 more
- osk (oskar): (adult stage, in situ reporter) PMID:12593794
- pain (painless): (embryonic stage, RNA in situ) PMID:12705873
- pdm2 (POU domain protein 2): (embryonic stage, transcript expression) PMID:1881906
- ple (pale): (larval stage, northern) PMID:7929381; (adult stage, northern) PMID:7929381
- pnut (peanut): (embryonic stage, immunohistochemistry) PMID:8181057
- Poxn (Pox neuro): (embryonic stage, immunohistochemistry) PMID:2573516; (embryonic stage, RNA in situ) PMID:2573516; 3 more
- Pp2B-14D (Protein phosphatase 2B at 14D): (embryonic stage, RNA in situ) PMID:8849894
- ppk (pickpocket): (third instar larval stage, in situ reporter) PMID:12956960
- pros (prospero): (embryonic stage, in situ reporter) PMID:1673362
- Psc (Posterior sex combs): (embryonic stage, immunohistochemistry) PMID:7687213
- Psn (Presenilin): (embryonic stage 14, RNA in situ) PMID:9106743; (embryonic stage 16, transcript expression) PMID:9106743
- Ptp99A (Protein tyrosine phosphatase 99A): (embryonic stage 12, immunohistochemistry) PMID:1657401; (embryonic stage 12, RNA in situ) PMID:1657401
- pum (pumilio): (adult stage, in situ reporter) PMID:12593794; (adult stage, immunohistochemistry) PMID:12593794
- RasGAP1 (Ras GTPase activating protein 1): (third instar larval stage, RNA in situ) PMID:1547500
- repo (reversed polarity): (embryonic stage, in situ reporter) PMID:7926782; (embryonic stage, immunohistochemistry) PMID:7607085
- rho (rhomboid): (embryonic stage 12, RNA in situ) PMID:2110920; (dorsal closure stage, RNA in situ) PMID:2110920; 5 more
- RNaseZ (Ribonuclease Z): (late third instar larval stage, in situ reporter) PMID:23867108
- rnh1 (ribonuclease H1): (dorsal closure stage, in situ reporter) PMID:11523794; (embryonic stage 11, in situ reporter) PMID:11523794; 6 more
- Rop (Ras opposite): (embryonic stage, RNA in situ) PMID:8404533
- Ror (Ror): (embryonic stage 11, RNA in situ) PMID:8394009; (embryonic stage 15, RNA in situ) PMID:8394009; 6 more
- sc (scute): (embryonic stage, RNA in situ) PMID:16453781
- sca (scabrous): (embryonic stage, immunohistochemistry) PMID:2125959; (embryonic stage, transcript expression) PMID:2125959
- Sce (Sex combs extra): (embryonic stage 15, immunohistochemistry) PMID:15147763; (embryonic stage 16, RNA in situ) PMID:15147763; 2 more
- sd (scalloped): (embryonic stage 11, transcript expression) PMID:1547938; (embryonic stage 11, in situ reporter) PMID:1547938; 20 more
- Sema1a (Semaphorin 1a): (embryonic stage, RNA in situ) PMID:8269517
- Sema2a (Semaphorin 2a): (embryonic stage 15, RNA in situ) PMID:8269517; (embryonic stage 16, RNA in situ) PMID:8269517; 1 more
- Ser (Serrate): (embryonic stage, RNA in situ) PMID:2125287
- shi (shibire): (embryonic stage 13, RNA in situ) PMID:1478960; (larval stage, RNA in situ) PMID:1478960; 7 more
- shot (short stop): (embryonic stage 17, immunohistochemistry) PMID:19409984
- sli (slit): (embryonic stage 16, immunohistochemistry) PMID:15043815
- slmo (slowmo): (embryonic stage 17(iii), in situ reporter) PMID:14673704; (pharate adult stage P15(i), in situ reporter) PMID:14673704; 48 more
- smid (smallminded): (adult stage, in situ reporter) PMID:8788252
- sna (snail): (embryonic stage 13, RNA in situ) PMID:8119127; (embryonic stage, in situ reporter) PMID:8119127
- sNPF (short neuropeptide F precursor): (embryonic stage 15, immunohistochemistry) PMID:15385546; (embryonic stage 14, immunohistochemistry) PMID:15385546; 1 more
- SoxN (SoxNeuro): (embryonic stage 12, immunohistochemistry) PMID:12183372
- sqz (squeeze): (embryonic stage 11, RNA in situ) PMID:12679036; (embryonic stage 12, RNA in situ) PMID:12679036
- Src42A (Src oncogene at 42A): (third instar larval stage, northern) PMID:8682295
- stai (stathmin): (embryonic stage 14, immunohistochemistry) PMID:11854423; (embryonic stage 16, immunohistochemistry) PMID:11854423; 12 more
- stan (starry night): (embryonic stage 17(ii), immunohistochemistry) PMID:17321750
- stau (staufen): (embryonic stage 13, immunohistochemistry) PMID:1712672
- Syt1 (Synaptotagmin 1): (embryonic stage 14, immunohistochemistry) PMID:8269841; (embryonic stage 17, RNA in situ) PMID:8269841; 3 more
- Syx1A (Syntaxin 1A): (embryonic stage, in situ reporter) PMID:7834751; (embryonic stage, immunohistochemistry) PMID:7834751; 1 more
- tipE (temperature-induced paralytic E): (embryonic stage, RNA in situ) PMID:7553842
- TkR99D (Tachykinin-like receptor at 99D): (adult stage, northern) PMID:1717263
- Tm1 (Tropomyosin 1): (adult stage, in situ reporter) PMID:14521834
- tok (tolkin): (embryonic stage 17, northern) PMID:8536976; (embryonic stage 17, northern) PMID:7813777; 3 more
- trh (trachealess): (embryonic stage 14, RNA in situ) PMID:8557189; (embryonic stage 16, RNA in situ) PMID:8557189; 3 more
- trio (trio): (embryonic stage 13, RNA in situ) PMID:20510858
- trn (tartan): (pupal stage, northern) PMID:8253267; (larval stage, northern) PMID:8253267; 2 more
- tsh (teashirt): (embryonic stage, in situ reporter) PMID:1846092
- tutl (turtle): (third instar larval stage, in situ reporter) PMID:23107101
- Ubx (Ultrabithorax): (embryonic stage 15, in situ reporter) PMID:16155187; (embryonic stage 14, in situ reporter) PMID:16155187; 2 more
- unpg (unplugged): (embryonic stage, immunohistochemistry) PMID:8582298; (embryonic stage, RNA in situ) PMID:8582298
- VGlut (Vesicular glutamate transporter): (third instar larval stage, in situ reporter) PMID:22120935
- vn (vein): (embryonic stage, RNA in situ) PMID:8824589
- vnd: (embryonic stage 14, RNA in situ) PMID:7628450; (embryonic stage 12, RNA in situ) PMID:7628450; 8 more
- yemG3b (yema gene 3b): (larval stage, RNA in situ) PMID:1699639; (first instar larval stage, RNA in situ) PMID:1699639; 41 more
- yemG3c (yema gene 3c): (pharate adult stage P8, RNA in situ) PMID:1699639; (prepupal stage P4(ii), RNA in situ) PMID:1699639; 41 more
- yemG4 (yema gene 4): (pharate adult stage P15(i), RNA in situ) PMID:1699639; (pupal stage P6, RNA in situ) PMID:1699639; 29 more
- zfh1 (Zn finger homeodomain 1): (embryonic stage, immunohistochemistry) PMID:1680377; (embryonic stage, RNA in situ) PMID:1680377

Structure: central nervous system
Collective name for all the nerve centers and their connective in the insect's body. In the context of Drosophila refers to the part of the nervous system consisting of the brain and ventral ganglia.
Identifier: FBbt:00005094
Parent terms: is a organ system subdivision; part of nervous system
Child terms with annotated genes: CNS glial cell (427); larval central nervous system (2176); adult central nervous system (1209); brain (2467); stomatogastric nervous system (93); ventral nerve cord (1752); interneuron (340); neuropil (747); neuromere (959); cell body rind of the central nervous system (502); neuropil glial sheath (149); subesophageal zone (254); segmentally-repeated neuroblast (129); pupal central nervous system (38)
